Organism: Homo sapiens
Source: DSigDB
Evidence: ChEMBL activity

Targets (7):
- CYP1A2 (cytochrome P450 family 1 subfamily A member 2)
- CYP2C9 (cytochrome P450 family 2 subfamily C member 9)
- CYP2D6 (cytochrome P450 family 2 subfamily D member 6 (gene/pseudogene))
- CYP3A4 (cytochrome P450 family 3 subfamily A member 4)
- HIF1A (hypoxia inducible factor 1 subunit alpha): Potency 223.9 nM
- HPGD (15-hydroxyprostaglandin dehydrogenase): Potency 15848.9 nM
- MAPT (microtubule associated protein tau): Potency 12589.3 nM

Compound: sulfasalazine
